Gene set: MP_UVEAL_COLOBOMA
Species: Mus musculus
Database: MSigDB 2026.2.Mm, Mammalian Phenotype Ontology
Description: congenital defect of the uvea in which some part of the structure is absent
Exact source: MP:0012533

Members (11):
Cited2, Glce, Hs2st1, Jag1, Ltbp3, Myo10, Ndst1, Pax2, Rps7, Slc13a4, Smoc1
